Organism: Aspergillus nidulans FGSC A4
Source: Gene Ontology annotations
Aspect: molecular function
Evidence codes: IEA electronic annotation

Genes annotated directly (3):
- adk1 (adenylate kinase ADK1): enables, IEA
- ANIA_00259 (adenylate kinase ADK2): enables, IEA
- ura6 (uridylate kinase ura6): enables, IEA

Further genes annotated to more specific terms (10):
- ANIA_00556 (MRX complex nuclease subunit)
- ANIA_03619 (MRX complex DNA-binding subunit)
- ANIA_05797 (inositol polyphosphate kinase VIP1)
- ANIA_08213 (bifunctional thymidylate/uridylate kinase)
- ANIA_08860 (nucleoside triphosphates FAP7)
- ANIA_10188 (guanylate kinase)
- ANIA_10637 (SPX domain protein)
- ANIA_10762 (DNA-directed DNA polymerase alpha catalytic subunit POL1)
- erg8 (phosphomevalonate kinase)
- swoH

GO term: phosphotransferase activity, phosphate group as acceptor
Catalysis of the transfer of a phosphorus-containing group from one compound (donor) to a phosphate group (acceptor).
Identifier: GO:0016776
Parent terms: is a transferase activity, transferring phosphorus-containing groups
Child terms with annotated genes: inositol hexakisphosphate kinase activity (1); diphosphoinositol pentakisphosphate kinase activity (1); nucleoside diphosphate kinase activity (1); phosphomevalonate kinase activity (1); phosphomethylpyrimidine kinase activity (1); polyphosphate kinase activity (1); nucleoside triphosphate adenylate kinase activity (1); deoxynucleoside phosphate kinase activity, ATP as phosphate donor (1); nucleoside monophosphate kinase activity (7)
